# PLEKHM1

Organism: Homo sapiens
Source: miEAA, NPInter mature

microRNAs (12):
- hsa-miR-1182
- hsa-miR-330-3p
- hsa-miR-378a-3p
- hsa-miR-3909
- hsa-miR-106b-3p
- hsa-miR-326
- hsa-miR-125a-3p
- hsa-miR-431-5p
- hsa-miR-92b-3p
- hsa-miR-183-3p
- hsa-miR-7-2-3p
- hsa-miR-92a-1-5p
